# Ufm1 transferases (UFM1T)

Organism: Drosophila melanogaster
Source: FlyBase gene groups

Members (2):
- Ufc1 (Ubiquitin-fold modifier conjugating enzyme 1)
- Ufl1 (UFM1 specific ligase 1)

Identifier: FBgg0001173
Parent terms: subgroup of Ubiquitin-like protein transferases (ULT)
